microRNA set: CSNK1E
Species: Homo sapiens
Database: miEAA, miRTarBase mature

microRNAs (66):
hsa-miR-1207-3p, hsa-miR-1293, hsa-miR-1343-3p, hsa-miR-149-5p, hsa-miR-150-5p, hsa-miR-15a-5p, hsa-miR-15b-5p, hsa-miR-16-5p, hsa-miR-185-5p, hsa-miR-194-3p, hsa-miR-195-5p, hsa-miR-197-3p, hsa-miR-1976, hsa-miR-210-3p, hsa-miR-23a-5p, hsa-miR-23b-5p, hsa-miR-30c-5p, hsa-miR-3187-3p, hsa-miR-363-5p, hsa-miR-3907, hsa-miR-411-5p, hsa-miR-424-5p, hsa-miR-4268, hsa-miR-4279, hsa-miR-4306,
hsa-miR-4435, hsa-miR-4448, hsa-miR-4483, hsa-miR-4506, hsa-miR-4519, hsa-miR-4530, hsa-miR-4644, hsa-miR-4701-5p, hsa-miR-4716-5p, hsa-miR-4722-3p, hsa-miR-4755-3p, hsa-miR-4781-3p, hsa-miR-497-5p, hsa-miR-498-5p, hsa-miR-5089-5p, hsa-miR-5192, hsa-miR-548s, hsa-miR-5680, hsa-miR-588, hsa-miR-619-5p, hsa-miR-629-5p, hsa-miR-634, hsa-miR-646, hsa-miR-6504-3p, hsa-miR-6506-5p,
hsa-miR-6727-3p, hsa-miR-6742-3p, hsa-miR-6745, hsa-miR-6747-3p, hsa-miR-6748-5p, hsa-miR-6756-5p, hsa-miR-6766-5p, hsa-miR-6772-3p, hsa-miR-6778-3p, hsa-miR-6783-3p, hsa-miR-6814-5p, hsa-miR-6838-5p, hsa-miR-6839-3p, hsa-miR-6852-5p, hsa-miR-6880-5p, hsa-miR-939-3p
